# rRNA Processing R-HSA-72312

Organism: Homo sapiens
Source: Enrichr library Reactome 2022
Set type: genes taking part in a curated pathway
Resource: https://reactome.org/download-data

Genes (199):
LAS1L, RPL11, DIS3, EXOSC8, UTP4, RPL29, RIOK2, EBNA1BP2, RPLP2, NOC4L, XRN2, RRP9, TBL3, RPS27, FCF1, MRPL13, TSR3, UTP6, WDR18, RPSA, NHP2, RPL21, LTV1, RPL35, RBM28,
RPL39L, RPS27L, EMG1, RPL30, RPS29, RPL5, ELAC2, NAT10, EXOSC3, RPS17, ISG20L2, FAU, RPS28, IMP4, WDR75, TFB1M, RPL23, RPS9, THUMPD1, GAR1, NOL11, RIOK3, RPL31, RPS4Y2, RPS5,
RPL12, PES1, DDX47, MPHOSPH10, RPP40, EXOSC5, DNAJC5, UTP14C, CSNK1E, RPL18, NIP7, NOP56, RPS25, NOP14, UTP20, HEATR1, RPL13A, NSUN4, EXOSC6, RPLP0, RSL24D1, RPL18A, HSD17B10, RPP14, RPS3A,
NOP58, RPL27, MTERF4, RPL3L, WDR12, WDR43, RPL26L1, EXOSC7, RPL19, UTP14A, RPS7, RPS4Y1, GNL3, RPL22, PWP2, RPL15, SPPL2A, C1D, RPL27A, RPP30, EXOSC4, SENP3, RPS14, PELP1, MTREX,
RPL7A, EXOSC1, RPL35A, BUD23, RPL39, RPS13, RPS27A, NOL12, RPS3, RRP7A, RPS11, RPL38, RPS2, RPS12, RPS8, NOL9, TRMT10C, FTSJ3, RPS19, DIMT1, RPL32, RIOK1, RPL4, RPL3, RPL8,
MPHOSPH6, TEX10, KRR1, RPL7, DKC1, RPL37, DCAF13, RPL37A, PRORP, RRP1B, RPS15, RPL10A, BMS1, RPL36, PNO1, TRMT112, RPL14, RPP25, SNU13, RPL10L, RPS16, RPS6, EXOSC9, RPP38, RPS24,
RPS20, UBA52, DHX37, PDCD11, RPS23, RPL22L1, NOP10, WDR46, RPL28, RPL34, RCL1, RPL9, RPL36A, MRM3, UTP25, RPP21, NOP2, WDR36, UTP3, RPL23A, EXOSC2, DDX52, MRM2, TSR1, NOL6,
FBL, EXOSC10, RPS21, CSNK1D, MRM1, DDX49, BYSL, RPL6, BOP1, RRP36, UTP11, RPL41, RPL36AL, ERI1, RPS15A, RPL26, UTP15, NOB1, RPLP1, RPS10, UTP18, RPS4X, WDR3, DDX56
